Organism: Saccharomyces cerevisiae S288C
Source: Gene Ontology annotations
Aspect: molecular function
Evidence codes: IDA direct assay

Complexes and other annotated entities (1):
- General transcription factor complex TFIID: enables, IDA PMID:24927529

GO term: histone H3K27me3 reader activity
A histone reader that recognizes a histone H3 trimethylated at lysine 27.
Identifier: GO:0061628
Parent terms: is a histone H3 reader activity
